Cell type: Injured Proximal tubular cell, Kidney
Species: Homo sapiens
Database: CellMarker 2.0
Papers: How Many Cell Types Are in the Kidney and What Do They Do. Annual review of physiology 2021 (PMID 34843404)
Tissue: Kidney
Condition: normal

Marker genes (6):
- DCDC2 (doublecortin domain containing 2): review (PMID 34843404)
- HAVCR1 (hepatitis A virus cellular receptor 1): review (PMID 34843404)
- HSPA1A (heat shock protein family A (Hsp70) member 1A): review (PMID 34843404)
- KRT20 (keratin 20): review (PMID 34843404)
- SEMA5A (semaphorin 5A): review (PMID 34843404)
- VCAM1 (vascular cell adhesion molecule 1): review (PMID 34843404)
